PAX7 (Homo sapiens): relations recorded in MSigDB transcription factor motif sets

PAX7 has its expression controlled by CEBPA; CREB1; CRX; ESRRA; GTF3A; HNF4A; ITGAL; NFE2L1; NR2F2; NR3C1; PITX2; PPARA [PMID 19710929]; PPARG; TCF3; ZEB1.